Organism: Mus musculus
Source: miEAA, GO Annotations indirect mature

microRNAs (99):
mmu-miR-466k, mmu-miR-33-5p, mmu-miR-466o-3p, mmu-miR-10a-5p, mmu-miR-377-3p, mmu-miR-322-5p, mmu-miR-467e-3p, mmu-miR-188-5p, mmu-miR-3069-5p, mmu-miR-467g, mmu-miR-7217-5p, mmu-miR-17-5p, mmu-miR-466l-5p, mmu-miR-466e-3p, mmu-miR-223-3p, mmu-miR-99b-5p, mmu-miR-694, mmu-miR-195a-5p, mmu-miR-706, mmu-miR-297c-3p, mmu-miR-467d-3p, mmu-miR-26a-5p, mmu-miR-144-3p, mmu-miR-301b-3p, mmu-miR-129-5p,
mmu-miR-297b-3p, mmu-miR-466i-3p, mmu-miR-136-5p, mmu-miR-1195, mmu-miR-3473c, mmu-miR-10b-5p, mmu-miR-1930-5p, mmu-miR-3062-5p, mmu-miR-9-5p, mmu-miR-15a-5p, mmu-miR-5134-5p, mmu-miR-1199-5p, mmu-miR-466m-3p, mmu-miR-329-3p, mmu-miR-1958, mmu-miR-370-3p, mmu-miR-467b-3p, mmu-miR-3109-3p, mmu-miR-466d-3p, mmu-miR-804, mmu-miR-466q, mmu-miR-296-3p, mmu-miR-470-5p, mmu-miR-205-5p, mmu-miR-34b-5p,
mmu-miR-568, mmu-miR-466n-3p, mmu-miR-1264-3p, mmu-miR-3093-5p, mmu-miR-142a-5p, mmu-miR-758-3p, mmu-miR-33-3p, mmu-miR-467c-3p, mmu-miR-324-3p, mmu-miR-3572-3p, mmu-miR-497a-5p, mmu-miR-340-5p, mmu-miR-1907, mmu-miR-362-3p, mmu-miR-3073a-5p, mmu-miR-342-3p, mmu-miR-3075-5p, mmu-miR-30e-5p, mmu-miR-3102-5p, mmu-miR-5135, mmu-miR-124-3p, mmu-miR-3087-3p, mmu-miR-181a-5p, mmu-miR-686, mmu-miR-7013-3p,
mmu-miR-24-3p, mmu-miR-666-3p, mmu-miR-1188-5p, mmu-miR-3074-5p, mmu-miR-16-5p, mmu-miR-425-5p, mmu-miR-149-5p, mmu-miR-466f-3p, mmu-miR-3067-5p, mmu-miR-3470a, mmu-miR-466d-5p, mmu-miR-665-3p, mmu-miR-466i-5p, mmu-miR-339-5p, mmu-miR-325-3p, mmu-miR-467f, mmu-miR-433-3p, mmu-miR-3089-5p, mmu-miR-3102-3p, mmu-miR-15b-5p, mmu-miR-669c-3p, mmu-miR-3059-5p, mmu-miR-466a-3p, mmu-miR-3064-3p

microRNA set: lysosome organization (GO:0007040)
